SG_5 iModulon
Bacillus subtilis 168, iModulonDB, dataset modulome

Category: Single Gene
Method: independent component analysis of an RNA expression compendium
Expression variance explained: 0.09%

Member genes:
- cotC (BSU_17700): spore coat protein (outer)
- BSU_18596: conserved hypothetical protein
- rpmGCn (BSU_23837): ribosomal protein L33C pseudogene
- BSU_27085: hypothetical protein
- yuzL (BSU_32849): unknown
